# MP_INCREASED_OSTEOBLAST_CELL_NUMBER

Organism: Mus musculus
Source: MSigDB 2026.2.Mm, Mammalian Phenotype Ontology

greater than average number of skeletogenic cells that secrete osteoid, are capable of producing mineralized (hydroxyapatite) matrix, are located adjacent to or within osteoid tissue, and arise from the transformation of a preosteoblast cell

Members (38):
Adipoq, Bmal1, Clcn7, Cnn1, Col1a1, Dmp1, Ebf1, Esr2, Esrra, Fgfr1, Fgfr2, Gata1, Gt(ROSA)26Sor, Hivep3, Htr1b, Idua, Il6st, Inpp4b, Irak3, Irs1, Islr, Klf10, Mepe, Mir188, Nfe2,
Notch2, Notch3, Npr3, Nxn, Per1, Pparg, Pthlh, Sh3bp2, Sostdc1, Tnf, Tnfrsf11a, Tob1, Vdr

Exact source: MP:0004988
